Organism: Homo sapiens
Source: Probes & Drugs

Targets (13):
- CHRM1 (cholinergic receptor muscarinic 1): biochemical pActivity 6.5
- CYP1A2 (cytochrome P450 family 1 subfamily A member 2): biochemical pActivity 4.4
- CYP2D6 (cytochrome P450 family 2 subfamily D member 6 (gene/pseudogene)): biochemical pActivity 6.1
- GRIN1 (glutamate ionotropic receptor NMDA type subunit 1): antagonist; drug target
- GRIN2A (glutamate ionotropic receptor NMDA type subunit 2A): antagonist; drug target
- GRIN2B (glutamate ionotropic receptor NMDA type subunit 2B): antagonist; drug target
- GRIN2C (glutamate ionotropic receptor NMDA type subunit 2C): antagonist; drug target
- GRIN2D (glutamate ionotropic receptor NMDA type subunit 2D): antagonist; drug target
- GRIN3A (glutamate ionotropic receptor NMDA type subunit 3A): antagonist; drug target
- GRIN3B (glutamate ionotropic receptor NMDA type subunit 3B): antagonist; drug target
- NPSR1 (neuropeptide S receptor 1): biochemical pActivity 6.1
- PKM (pyruvate kinase M1/2): biochemical pActivity 8.0
- SMN1 (survival of motor neuron 1, telomeric): biochemical pActivity 7.4

Compound: FELBAMATE
